Organism: Homo sapiens
Source: Harmonizome dataset HMDB Metabolites of Enzymes
Set type: metabolite
Association: protein-metabolite associations by manual literature curation
Measurement: association by literature curation

Genes (34):
APOA1 APOA4 APOA5 APOB APOC3 APOE CD36 CEL CES1 CETP CPT1A CPT1B CPT2 DGAT1 DGAT2 LIPA LIPC LIPE LIPF LIPG LPL MGLL MOGAT1 MOGAT2 MOGAT3
MTTP P4HB PLB1 PNLIP PNLIPRP1 PNLIPRP2 PNPLA3 PNPLA4 SLC27A1

Set: TG(22:4(7Z,10Z,13Z,16Z)/15:0/22:5(4Z,7Z,10Z,13Z,16Z))
Link: http://www.hmdb.ca/metabolites/HMDB54650
